Organism: Mus musculus
Source: miEAA, miRPathDB GO Biological process mature

microRNAs (5):
mmu-miR-1936, mmu-miR-151-5p, mmu-miR-5110, mmu-miR-697, mmu-miR-3074-2-3p

microRNA set: ribose phosphate biosynthetic process
